Phenotype: spliceosomal complex
Species: Drosophila melanogaster
Database: FlyBase phenotype annotations (phenotypic class, or the anatomical structure affected)

Genes whose perturbation gives this phenotype (1):
- pea (peanuts): pea<c89> (germline clone) PMID:24244416
